Organism: Escherichia coli K-12 MG1655
Source: iModulonDB, dataset precise278
Method: independent component analysis of an RNA expression compendium
Expression variance explained: 0.20%

Member genes:
- kdpA (b0698): K(+) transporting P-type ATPase subunit KdpA [Inorganic ion transport and metabolism]
- proV (b2677): glycine betaine ABC transporter ATP binding subunit ProV [Inorganic ion transport and metabolism]
- proW (b2678): glycine betaine ABC transporter membrane subunit ProW [Inorganic ion transport and metabolism]
- proX (b2679): glycine betaine ABC transporter periplasmic binding protein ProX [Amino acid transport and metabolism]

iModulon: proVWX iModulon
Function: Glycine betaine transport
Category: Biological Enrichment
